Set: csf1
Organism: Homo sapiens
Source: Harmonizome dataset GeneRIF Biological Term Annotations
Set type: biological term
Association: gene-biological term associations from literature-supported statements describing functions of genes
Measurement: association by literature curation
colony stimulating factor 1 (macrophage). The protein encoded by this gene is a cytokine that controls the production, differentiation, and function of macrophages. The active form of the protein is found extracellularly as a disulfide-linked homodimer, and is thought to be produced by proteolytic cleavage of membrane-bound precursors. The encoded protein may be involved in development of the placenta. Alternate splicing results in multiple transcript variants. [provided by RefSeq, Sep 2011] (NCBI Entrez Gene Database, 1435)

Genes (36):
- ABL1 (ABL proto-oncogene 1, non-receptor tyrosine kinase)
- ADAM17 (ADAM metallopeptidase domain 17)
- AKT2 (AKT serine/threonine kinase 2)
- CA9 (carbonic anhydrase 9)
- CSF1 (colony stimulating factor 1)
- CSF1R (colony stimulating factor 1 receptor)
- CSF2 (colony stimulating factor 2)
- CXCL12 (C-X-C motif chemokine ligand 12)
- DCSTAMP (dendrocyte expressed seven transmembrane protein)
- EGFR (epidermal growth factor receptor)
- EPCAM (epithelial cell adhesion molecule)
- GPNMB (glycoprotein nmb)
- HLX (H2.0 like homeobox)
- IL34 (interleukin 34)
- ITGA5 (integrin subunit alpha 5)
- JUN (Jun proto-oncogene, AP-1 transcription factor subunit)
- MIR130B (microRNA 130b)
- MIR146A (microRNA 146a)
- MIR148B (microRNA 148b)
- MIR152 (microRNA 152)
- MIR21 (microRNA 21)
- NCOA1 (nuclear receptor coactivator 1)
- NFATC1 (nuclear factor of activated T cells 1)
- NRAS (NRAS proto-oncogene, GTPase)
- NUCLEOLIN (nucleolin multifunctional protein)
- OPTN (optineurin)
- PIK3CA (phosphatidylinositol-4,5-bisphosphate 3-kinase catalytic subunit alpha)
- PIK3CD (phosphatidylinositol-4,5-bisphosphate 3-kinase catalytic subunit delta)
- PIK3CG (phosphatidylinositol-4,5-bisphosphate 3-kinase catalytic subunit gamma)
- PTEN (phosphatase and tensin homolog)
- ROCK1 (Rho associated coiled-coil containing protein kinase 1)
- SELL (selectin L)
- SMARCA4 (SWI/SNF related BAF chromatin remodeling complex subunit ATPase 4)
- SMARCB1 (SWI/SNF related BAF chromatin remodeling complex subunit B1)
- STAT1 (signal transducer and activator of transcription 1)
- TNFRSF11A (TNF receptor superfamily member 11a)
